# ZBTB40 (zinc finger and BTB domain containing 40)

Organism: Homo sapiens
Source: ChEA3 tissue library, prostate
Content: genes co-expressed with the factor in samples of this tissue

Co-expressed genes (300):
DCDC2B SLC35E2A MORN1 RP11-486B10.4 SLC5A9 RSPO1 MKNK1 CC2D1B CASP9 TSSK3 FAM229A MASP2 MTMR9LP NPHP4 CLCN6 MDS2 ZNF362 BSDC1 RP11-345P4.6 SPAG17 AKR7L FBXO42 LURAP1 SLFNL1 TRIM62
ZBTB48 RPS15AP10 FPGT-TNNI3K BCL2L15 KCNA2 WNT4 CCDC17 RAB42 RP11-767N6.2 SYDE2 ZSWIM5 AGMAT CSMD2 CROCCP3 IQCC CFAP276 PLPPR4 DHDDS SLC30A2 DNAJC16 MOB3C DYNLT4 BMP8A SYT6 CROCCP2
CIROZ TNFRSF14 IL23R DMAP1 FAM167B RP11-490K7.4 AMY2B SLC25A34 LDLRAP1 ARMH1 KCNA3 RP11-58A11.2 PLA2G5 GLIS1 ZFP69 SPATA1 OTUD3 FAAHP1 PAFAH2 ST6GALNAC3 TMCO4 TAL1 CROCC SLC1A7 C1orf159
CTRC AKR7A3 HP1BP3 HCRTR1 TNNI3K RP11-570L14.1 FAM110D SLC45A1 MCOLN2 IFNLR1 TEX38 NCMAP KAZN NPPA RHBG COL24A1 DIRAS3 ZBTB17 RP5-1052I5.2 GRIK3 ADORA3 DNAI4 TEKT2 DISP3 TFAP2E
FTH1P1 MIB2 CCDC28B SLC35E2B OXCT2 CALML6 S100PBP TMEM234 SHISAL2A BEST4 RP4-740C4.5 GFI1 RSRP1 SCNN1D CNKSR1 ST3GAL3 IAPP SYPL2 CHD5 C1QTNF12 EXTL1 RP4-635E18.9 AMIGO1 ZNF683 ECE1
RHD ATXN7L2 ANO7L1 ARHGEF10L CD101 PTPN22 SLC66A1 ELOCP19 GPR61 CFAP57 CPLANE2 STPG1 KIF17 EVA1B BEND5 PRDM16 CCDC24 PPM1J FBXO44 FOXO6 PPIEL GIPC2 TLCD4-RWDD3 INPP5B GPX7
DRAXIN OPRD1 SMIM1 EFCAB7 TAFA3 UBXN10 HEYL MEGF6 CCNL2 ZMYM6 TMIGD3 RNPC3 RHCE CCDC163 AZIN2 GPN2 PLA2G2D GJA4 UBL4B RERE MMP23B SPATA6 USP48 MTFR1L S1PR1
BMP8B ZYG11A MAST2 SLC16A4 AC090154.1 HES5 GMEB1 RP11-465B22.3 CACHD1 GJA9 SGIP1 TBX15 ERICH3 RBP7 PERM1 ZNF436 ERMAP CORT CA6 SYTL1 PODNL1 SLC24A2 FGGY TAS1R3 KANK4
TRIM45 MCOLN3 AC008759.1 RP1-283E3.4 NECAP2 ANKRD65 MACO1 ZMYND12 CFAP74 DMBX1 ZNF691 TIE1 CYP4Z1 RP11-231P20.2 TP73 ANGPTL7 ANKRD13C-DT P3H1 GPR3 CLCNKA FNDC5 MAN1C1 PHTF1 WRAP73 MAP3K6
PYHIN1 ASAP3 LRRC7 TTC22 LCK GABRD LEPR SEPTIN14 DENND2D ZSCAN20 DFFB ALX3 PHACTR4 AP4B1 AK5 SNIP1 CCL16 SRSF4 RBM15 DIO1 TNFRSF8 ZNF697 DDX11L9 MOV10 SVBP
H6PD MUTYH TNFRSF4 HMGCL AJAP1 GBP5 PLEKHN1 C1QC PRKCZ SPATA21 CELA2A MAS1 NBPF3 UBE2FP3 CFAP107 IL12RB2 CZIB MMEL1 CD2 ZFP69B TESK2 SLC22A15 TMEM61 RHBDL2 C1orf162
OLFML3 TEX46 TNFRSF9 SLC2A3P2 PDIK1L INTS11 CASS4 RPS15AP6 HPDL FAM43B AC008914.1 LDLRAD2 FAM76A RP4-631H13.6 ZNF684 RP5-1056L3.3 RAVER2 CIMAP3 IARS2P1 CYB561D1 LEPROT HTR1D PALMD PLEKHM2 CASZ1
